Module: M16.90
Species: Homo sapiens
Database: BloodGen3 blood transcription modules
Module aggregate: A14
Method: co-expression across 16 blood transcriptome conditions

Genes (22):
BPTF, C1QTNF6, CATSPER2P1, DNAAF9, ERBB4, FBXO41, FLCN, FLJ10246, JPT2, KDM4A, LOC344405, LOC644889, HS.484967, HS.529631, MGC40069, PDXK, SLC25A34, SNAP25, SPPL3, TBX19, WDR27, ZNF660
